# LCLC-97TM1

Organism: Homo sapiens
Source: Harmonizome dataset Klijn et al., Nat. Biotechnol., 2015 Cell Line Gene Mutation Profiles
Set type: cell line
Association: gene-cell line associations by mutation of gene in cell line
Measurement: single nucleotide polymorphism by microarray

disease: carcinoma, large cell (Cell Line Ontology, CLO_0007283)

Genes (124):
- LEPR (leptin receptor)
- BBC3 (BCL2 binding component 3)
- CRYBG3 (crystallin beta-gamma domain containing 3)
- EIF4G1 (eukaryotic translation initiation factor 4 gamma 1)
- VPS33B (VPS33B late endosome and lysosome associated)
- FMN1 (formin 1)
- SPECC1L (sperm antigen with calponin homology and coiled-coil domains 1 like)
- RREB1 (ras responsive element binding protein 1)
- HIC2 (HIC ZBTB transcriptional repressor 2)
- FAM234A (family with sequence similarity 234 member A)
- DRG2 (developmentally regulated GTP binding protein 2)
- BBS1 (Bardet-Biedl syndrome 1)
- FZD1 (frizzled class receptor 1)
- MACF1 (microtubule actin crosslinking factor 1)
- INTS12 (integrator complex subunit 12)
- ABCC3 (ATP binding cassette subfamily C member 3)
- DARS1 (aspartyl-tRNA synthetase 1)
- SPOCK1 (SPARC (osteonectin), cwcv and kazal like domains proteoglycan 1)
- COL1A1 (collagen type I alpha 1 chain)
- TBC1D9B (TBC1 domain family member 9B)
- CD276 (CD276 molecule)
- HMGXB3 (HMG-box containing 3)
- CTDP1 (CTD phosphatase 1)
- PTPRF (protein tyrosine phosphatase receptor type F)
- ZNF780B (zinc finger protein 780B)
- P3H3 (prolyl 3-hydroxylase 3)
- BAIAP2L1 (BAR/IMD domain containing adaptor protein 2 like 1)
- SETD6 (SET domain containing 6, protein lysine methyltransferase)
- MMS19 (MMS19 cytosolic iron-sulfur assembly component)
- ACOX3 (acyl-CoA oxidase 3, pristanoyl)
- MED27 (mediator complex subunit 27)
- ARHGEF10 (Rho guanine nucleotide exchange factor 10)
- IQSEC2 (IQ motif and Sec7 domain ArfGEF 2)
- MRPS30 (mitochondrial ribosomal protein S30)
- SP8 (Sp8 transcription factor)
- NAV1 (neuron navigator 1)
- AKAP13 (A-kinase anchoring protein 13)
- MAP3K13 (mitogen-activated protein kinase kinase kinase 13)
- PHF3 (PHD finger protein 3)
- DOT1L (DOT1 like histone lysine methyltransferase)
- KRAS (KRas proto-oncogene, GTPase)
- NOP2 (NOP2 nucleolar protein)
- ZBTB11 (zinc finger and BTB domain containing 11)
- ST3GAL2 (ST3 beta-galactoside alpha-2,3-sialyltransferase 2)
- IRS2 (insulin receptor substrate 2)
- LYAR (Ly1 antibody reactive)
- STK17B (serine/threonine kinase 17b)
- XDH (xanthine dehydrogenase)
- PRSS41 (serine protease 41)
- MAST4 (microtubule associated serine/threonine kinase family member 4)
- RAPGEF5 (Rap guanine nucleotide exchange factor 5)
- ASPM (assembly factor for spindle microtubules)
- BOD1L1 (biorientation of chromosomes in cell division 1 like 1)
- SNPH (syntaphilin)
- EIF3A (eukaryotic translation initiation factor 3 subunit A)
- CEMIP2 (cell migration inducing hyaluronidase 2)
- BLTP1 (bridge-like lipid transfer protein family member 1)
- FANCA (FA complementation group A)
- HLA-DRB4 (major histocompatibility complex, class II, DR beta 4)
- MALT1 (MALT1 paracaspase)
- DOP1B (DOP1 leucine zipper like protein B)
- WDR35 (WD repeat domain 35)
- DOLK (dolichol kinase)
- RBL2 (RB transcriptional corepressor like 2)
- UGP2 (UDP-glucose pyrophosphorylase 2)
- ADD1 (adducin 1)
- CLDN4 (claudin 4)
- TRMO (tRNA methyltransferase O)
- ZNF574 (zinc finger protein 574)
- NAALADL2 (N-acetylated alpha-linked acidic dipeptidase like 2)
- RBM15B (RNA binding motif protein 15B)
- STRADA (STE20 related adaptor alpha)
- NFX1 (nuclear transcription factor, X-box binding 1)
- DCLRE1B (DNA cross-link repair 1B)
- ZNF800 (zinc finger protein 800)
- AVL9 (AVL9 cell migration associated)
- NR1H2 (nuclear receptor subfamily 1 group H member 2)
- GART (phosphoribosylglycinamide formyltransferase, phosphoribosylglycinamide synthetase, phosphoribosylaminoimidazole synthetase)
- ACTN4 (actinin alpha 4)
- HSDL2 (hydroxysteroid dehydrogenase like 2)
- ATP2A3 (ATPase sarcoplasmic/endoplasmic reticulum Ca2+ transporting 3)
- SEMA4D (semaphorin 4D)
- REV1 (REV1 DNA directed polymerase)
- DIDO1 (death inducer-obliterator 1)
- ARL6IP4 (ARF like GTPase 6 interacting protein 4)
- PRSS21 (serine protease 21)
- UBAP2L (ubiquitin associated protein 2 like)
- CERCAM (cerebral endothelial cell adhesion molecule)
- NEIL3 (nei like DNA glycosylase 3)
- RAI1 (retinoic acid induced 1)
- WRNIP1 (WRN helicase interacting protein 1)
- DNAH11 (dynein axonemal heavy chain 11)
- C3 (complement C3)
- PLEKHA7 (pleckstrin homology domain containing A7)
- SKIC3 (SKI3 subunit of superkiller complex)
- ZNF500 (zinc finger protein 500)
- NR2F1 (nuclear receptor subfamily 2 group F member 1)
- NEDD4L (NEDD4 like E3 ubiquitin protein ligase)
- YEATS2 (YEATS domain containing 2)
- EPHB3 (EPH receptor B3)
- LY6E (lymphocyte antigen 6 family member E)
- SF3A1 (splicing factor 3a subunit 1)
- SON (SON DNA and RNA binding protein)
- FKBP10 (FKBP prolyl isomerase 10)
- KLF12 (KLF transcription factor 12)
- HERC1 (HECT and RLD domain containing E3 ubiquitin protein ligase family member 1)
- SEMA6B (semaphorin 6B)
- MISO1 (mitochondrial inner membrane subdomain organizer 1)
- AKAP12 (A-kinase anchoring protein 12)
- LARP1B (La ribonucleoprotein 1B)
- ULK1 (unc-51 like autophagy activating kinase 1)
- GTPBP1 (GTP binding protein 1)
- BCR (BCR activator of RhoGEF and GTPase)
- ZNF226 (zinc finger protein 226)
- LMTK2 (lemur tail kinase 2)
- HEATR5A (HEAT repeat containing 5A)
- NETO2 (neuropilin and tolloid like 2)
- TUBE1 (tubulin epsilon 1)
- NUP42 (nucleoporin 42)
- COX15 (cytochrome c oxidase assembly factor COX15)
- LOC81691
- CYB561A3 (cytochrome b561 family member A3)
- ARHGAP22 (Rho GTPase activating protein 22)
- CTR9 (CTR9 component of Paf1/RNA polymerase II complex)
